GO2000679 positive regulation of transcription regulatory region dna binding
Rattus norvegicus, miEAA, miRWalk GO mature

microRNAs (6):
- rno-miR-30a-5p
- rno-miR-383-5p
- rno-miR-338-3p
- rno-miR-30c-5p
- rno-miR-124-3p
- rno-miR-190a-5p
